Organism: Rattus norvegicus
Source: Alliance of Genome Resources disease annotations
Evidence codes: IEA electronic annotation

Associated genes (1):
- Setd5 (SET domain containing 5): implicated via orthology, IEA based on SETD5 (Hsa)

Disease: autosomal dominant intellectual developmental disorder 23
An autosomal dominant intellectual developmental disorder that has material basis in an autosomal dominant mutation of the SETD5 gene on chromosome 3p25.3.
Identifier: DOID:0070053
Synonyms: autosomal dominant mental retardation 23; autosomal dominant non-syndromic intellectual disability 23; CORNELIA DE LANGE-LIKE SYNDROME; INTELLECTUAL DISABILITY-FACIAL DYSMORPHISM SYNDROME DUE TO SETD5 HAPLOINSUFFICIENCY; MRD23
Parent terms: is a autosomal dominant intellectual developmental disorder
